Organism: Candida parapsilosis CDC317
Source: Gene Ontology annotations
Aspect: cellular component
Evidence codes: IEA electronic annotation

Genes annotated directly (1):
- CPAR2_206470 (uncharacterized protein): part of, IEA

GO term: Dsc E3 ubiquitin ligase complex
An E3 ubiquitin ligase complex localized to the ER and Golgi membrane. In fission yeast comprises Dsc1, 2, 3 and 4. Involved in the processes of fission yeast sre1 (human SREBP) transcriptional activator proteolytic cleavage, the multivesicular body (MVB) pathway, and a post-endoplasmic reticulum pathway for protein catabolism.
Identifier: GO:0044695
Parent terms: is a ubiquitin ligase complex; is a membrane protein complex; part of organelle membrane
